Organism: Macaca mulatta
Source: Gene Ontology annotations
Aspect: molecular function
Evidence codes: IBA biological aspect of ancestor; IEA electronic annotation

Genes annotated directly: enables, IEA (291):
MAP3K12, CCND1, WNK1, CDC25A, NPM1, STRN3, TBC1D14, TRAF2, CDK5RAP3, IRS2, PIWIL1, CCNY, MICAL1, PPP1R12A, PARN, AP2A2, GRB2, PAK2, CDK5RAP2, GATA6, SPG11, CD4, AP1B1, EXOC2, PLCG2,
PRKAR2B, PLK1, FBXO5, GSK3B, TRIB3, PLCG1, MTCP1, IRF5, BCL2L1, IFNAR2, KIF14, FOXM1, MAP3K2, CCNK, TUBA4A, WARS1, NR3C1, TOM1L1, DAB2IP, MAP2K3, SQSTM1, DNAJC3, PTPN23, SKI, ILK,
CLTC, ATG13, OXSR1, CDC37, TRIB1, LOC709988, AKT1, GRB7, PKD1, SPRY2, USP37, FERMT2, DPYSL2, RCC2, RBBP6, RGCC, TRAF4, BICD1, PTPN11, CYLD, STK11IP, CIRSR, PRKACA, PTPRC, RPS3,
CDC25B, MAVS, KIF13B, RPS6KA3, TRPV4, PTPRJ, BAG5, PAX6, CDK13, MSN, TCL1B, BCAR1, STING1, ZFP36, CD226, STRIP1, CEP68, ATP1B1, NR4A3, GCSAM, MAPKAP1, FBXW5, FZD5, IRAK1, IRAK3,
SUFU, LAX1, RICTOR, ZC3HC1, CRY1, CDK12, PRC1, TCL1A, LOC700258, MVP, HIF1A, TPCN2, NEK9, HSF1, ATF4, ELAVL1, CDKN1A, CEP152, BCL2L11, JAK2, SRCIN1, AURKA, CCNT1, SCN5A, RACGAP1,
BRSK1, TEX14, TPRKB, NSF, CASP9, BECN1, UFL1, LOC704495, PPP1R15A, IRAK4, FRMD5, CCNE1, EEF2, TELO2, CDH2, JTB, CDKN2D, ELP2, SV2A, TCF7L2, TNIP2, UNC5C, ZBTB4, HSPB1, TICAM1,
ADRA2A, MEF2A, ADD2, TP73, CSPG4, KIZ, PARP1, IQGAP1, MAML1, ADIPOR1, IL12RB2, PRKN, CEP43, SYN1, LOC718058, TOM1L2, CCND3, FOXO3, ARHGEF7, RAD51D, MAP3K5, PTPRK, SYK, RELB, DVL2,
MAPRE2, A0A5F7ZUX8, CD28, SIKE1, NOD2, CIMAP3, PTPN6, MACROH2A1, LCK, MAPK4, KIF11, PIH1D1, RAB11FIP2, FIRRM, GSKIP, RHEB, KAT2B, MAP2K6, HDAC7, MAP3K1, STX1B, BAD, RAD9A, CCNYL1, ATF2,
YWHAZ, SMCR8, ERCC6L2, PRDX3, SKAP1, MAPK8IP1, SPDYE4, CALM3, CDKN1B, ERRFI1, LLGL1, IL15RA, SMAD3, CRY2, ZFYVE26, PPP1CB, TRIP4, RELA, SASH1, SOCS1, TFRC, TTN, ANKRA2, DCTN1, CPAP,
EPHA1, RPTOR, TPX2, FGR, KIF20A, CHEK2, NEK6, CCNB1, MAPK8IP2, MLKL, CNTLN, ANK2, AP2A1, RNF138, KCNA5, PRAM1, HCLS1, ACTA2, SOS1, CTNNB1, CNKSR2, UTRN, SIK1, DVL1, HSP90AB1,
GDF3, PRKCD, ESR1, QARS1, PPP1R12B, ACSL3, CDK9, WAS, WDR45, USF1, DCTN2, VRK2, TRAF3, FAF1, TSKS, DBF4B, NEFH, SMAD1, ACVRL1, APC, IKBKB, PPP1R12C, BLNK, PFKFB2, CNPPD1,
CDC25C, ARHGAP33, TBL2, LATS1, PTN, CCNA2, SREBF1, RYR2, HDAC4, CIT, MAPK6, PDGFRB, CDKN2C, BCL2L14, VRK1, SLC12A2

Genes annotated directly: enables, IBA (46):
A0A1D5Q913, A0A1D5QGH4, A0A5F8A3D7, ACTBL2, ACTE1, ACTG1, ACTL8, ATG101, AXIN2, CAMK2N1, CAMK2N2, CAV1, CDK5R2, DLG1, DLG2, DLG3, DLG4, DNAJA3, INKA1, ITGB1, LOC700393, LOC705671, LRBA, LRRC7, PDCD10,
PRKAB1, PRKAB2, PTPN5, RAC1, RAC2, RAC3, RHOBTB1, RHOBTB2, RHOF, RHOG, RHOH, RHOJ, RHOQ, RHOU, RHOV, RND1, RND2, RND3, SACK1F, SACK1G, SPRED3

Genes annotated directly: enables, IBA; IEA (32):
- AXIN1 (axin 1)
- BORA
- CAV2 (caveolin 2)
- CDC42 (cell division cycle 42)
- CDK5R1
- GPRC5B (G protein-coupled receptor class C group 5 member B)
- IBTK
- INKA2 (inka box actin regulator 2)
- LIME1 (Lck interacting transmembrane adaptor 1)
- NBEA (neurobeachin)
- PRKAG1
- PRKAG2
- PRKAG3
- PTPN1 (protein tyrosine phosphatase non-receptor type 1)
- PTPN2 (protein tyrosine phosphatase non-receptor type 2)
- PTPRR (protein tyrosine phosphatase receptor type R)
- RB1CC1 (RB1 inducible coiled-coil 1)
- RHOD (ras homolog family member D)
- SACK1A (scaffolding CK1 anchoring protein A)
- SACK1B (scaffolding CK1 anchoring protein B)
- SACK1C (scaffolding CK1 anchoring protein C)
- SACK1E (scaffolding CK1 anchoring protein E)
- SACK1H (scaffolding CK1 anchoring protein H)
- SFN (stratifin)
- SPDYA (speedy/RINGO cell cycle regulator family member A)
- SPDYC (speedy/RINGO cell cycle regulator family member C)
- SPRED1 (sprouty related EVH1 domain containing 1)
- SPRED2 (sprouty related EVH1 domain containing 2)
- TRAP1 (TNF receptor associated protein 1)
- TRIM22 (tripartite motif containing 22)
- TRIM5 (tripartite motif containing 5)
- TRIM6 (tripartite motif containing 6)

Genes annotated directly: enables, IEA; IBA (7):
- ACTB (actin beta)
- CACUL1 (CDK2 associated cullin domain 1)
- DOK7 (docking protein 7)
- FBXO7 (F-box protein 7)
- ITGB2 (integrin subunit beta 2)
- PRKRIP1 (PRKR interacting protein 1)
- STAP1 (signal transducing adaptor family member 1)

Further genes annotated to more specific terms (167):
GAS6, MAPRE1, ROR2, DUSP16, MAPK14, HSP90AA1, MAPRE3, DACT1, CCDC102B, MARCKS, DACT3, RNF41, ANGPT1, BCL10, MARVELD3, PRKAR1B, SMO, LRP4, XIAP, GFRAL, CEACAM7, PRKG2, PIK3R2, ITGAD, PITPNM2,
FIZ1, MAPK8IP3, VHL, PIN1, CCDC88A, DUSP10, NAIP, RARA, DAZAP2, MCRS1, GDNF, PSPN, PKN1, GPX1, CBLB, NEDD9, TNIP1, NBR1, TCF3, PITPNM3, MAPKAPK2, SLC12A3, CEACAM20, PRKAR1A, ERBB2,
TPR, TJP2, PRR7, NCK2, PHYHIP, TRIB2, DOK2, MAPKAPK5, PITPNM1, TOB1, MAPK8, TP53, SIRT1, PPEF2, APP, CPNE3, CASS4, NELL2, NELL1, IRS1, FLT3LG, STK38, GJA1, HYAL2, MAP4K2,
PINK1, PRMT1, PTPN14, ZPR1, TRAF6, YWHAG, SH2B2, SOX9, TAOK2, NOX4, PRKAR2A, TIRAP, DGKQ, EZR, ACVR1, MAPK7, DNAJB2, PRKCB, MYOC, RACK1, NRTN, BACE1, MAP3K7, SHC1, HDAC5,
EPHA4, CBLC, ALKAL2, CDC6, ABL1, TRADD, FRS2, SHC4, HDAC9, KHDRBS1, IRS4, CEACAM4, SOCS5, ITGB3, CAVIN2, RIPK1, ANGPT2, CRK, DSP, SH2B3, ELMO2, CEACAM5, CBL, APPL1, PKP2,
LOC708398, ARRB2, GCH1, ACE, NCK1, SPAG9, FRS3, CAVIN3, MAD2L2, CEACAM1, SLC12A1, TLR9, TREM2, KCNQ1, PLEK, CSK, PRKD2, ADCY6, GRB14, ARTN, BANK1, MAP3K11, GAB2, DUSP22, RNF13,
ADCY4, ANGPT4, GAB4, PCNA, KSR2, CDH5, MST1, ATF7, LDB3, ARHGEF16, ALKAL1, ITGAV, PPM1D, BMPR2, TOP2A, DOCK4, CAB39

GO term: protein kinase binding
Binding to a protein kinase, any enzyme that catalyzes the transfer of a phosphate group, usually from ATP, to a protein substrate.
Identifier: GO:0019901
Parent terms: is a kinase binding
Child terms with annotated genes: protein kinase C binding (30); JUN kinase binding (8); mitogen-activated protein kinase kinase binding (8); mitogen-activated protein kinase kinase kinase binding (10); protein kinase A catalytic subunit binding (11); protein kinase B binding (7); mitogen-activated protein kinase binding (20); protein serine/threonine kinase binding (25); protein tyrosine kinase binding (92)
